# retroperitoneal cancer

Organism: Homo sapiens
Source: Harmonizome dataset DISEASES Text-mining Gene-Disease Association Evidence Scores
Set type: disease
Association: gene-disease associations from automated text-mining of biomedical literature
Measurement: association by text-mining

An organ system cancer located_in the retroperitoneal space that is manifested in retroperitoneal space in the abdominal cavity behind the peritoneum. (Human Disease Ontology, DOID_5875)

Genes (26):
RPRD1B RBPJL CCDC27 GSAP ELF3 CREBBP CLEC2A RBPJ ITGA2 SMARCB1 DES PGRMC1 MDM2 CDK4 IGFBP2 CARD17P PROM1 KRT20 REN GFAP KRT7 MB ESR1 WT1 CDKN2A
PGR
